microRNA set: Allergic rhinitis
Species: Homo sapiens
Database: miEAA, MNDR precursor

microRNAs (529):
hsa-mir-517a, hsa-let-7a-3, hsa-mir-659, hsa-mir-34b, hsa-mir-421, hsa-mir-941-3, hsa-mir-671, hsa-mir-526b, hsa-mir-92b, hsa-mir-490, hsa-mir-577, hsa-mir-103b-2, hsa-mir-498, hsa-mir-525, hsa-mir-147a, hsa-mir-718, hsa-mir-510, hsa-mir-199a-2, hsa-mir-153-2, hsa-mir-181c, hsa-mir-23a, hsa-mir-2355, hsa-mir-628, hsa-mir-1297, hsa-mir-7-2,
hsa-mir-497, hsa-mir-513b, hsa-mir-489, hsa-mir-190a, hsa-mir-345, hsa-mir-27b, hsa-mir-516a-1, hsa-mir-328, hsa-mir-602, hsa-mir-32, hsa-mir-658, hsa-mir-103b-1, hsa-mir-101-1, hsa-mir-337, hsa-mir-25, hsa-mir-100, hsa-mir-711, hsa-mir-92a-2, hsa-mir-208a, hsa-let-7a-1, hsa-mir-296, hsa-mir-146b, hsa-mir-509-3, hsa-mir-3940, hsa-mir-1293,
hsa-mir-409, hsa-mir-370, hsa-mir-941-4, hsa-mir-493, hsa-mir-1302-5, hsa-mir-509-1, hsa-mir-520h, hsa-mir-1183, hsa-mir-128-1, hsa-mir-608, hsa-mir-200c, hsa-mir-125b-2, hsa-mir-23b, hsa-mir-135a-2, hsa-mir-325, hsa-mir-320b-1, hsa-mir-526a-1, hsa-mir-557, hsa-mir-197, hsa-mir-520d, hsa-mir-450a-1, hsa-mir-1285-1, hsa-mir-523, hsa-mir-504, hsa-mir-668,
hsa-mir-3179-1, hsa-mir-17, hsa-mir-1286, hsa-mir-148a, hsa-mir-142, hsa-mir-660, hsa-mir-513c, hsa-mir-28, hsa-mir-331, hsa-mir-30e, hsa-mir-1266, hsa-mir-18b, hsa-mir-19b-1, hsa-mir-513a-1, hsa-mir-187, hsa-mir-24-2, hsa-mir-550a-2, hsa-mir-615, hsa-mir-146a, hsa-mir-760, hsa-mir-519d, hsa-mir-451a, hsa-mir-1258, hsa-mir-616, hsa-mir-1233-2,
hsa-mir-1229, hsa-mir-521-2, hsa-mir-128-2, hsa-mir-378a, hsa-mir-1302-8, hsa-mir-550a-1, hsa-mir-617, hsa-mir-186, hsa-mir-500a, hsa-mir-223, hsa-mir-340, hsa-mir-518a-1, hsa-mir-570, hsa-mir-652, hsa-mir-138-2, hsa-mir-369, hsa-mir-410, hsa-mir-373, hsa-mir-646, hsa-mir-326, hsa-mir-133a-2, hsa-mir-29b-2, hsa-let-7g, hsa-mir-151a, hsa-mir-124-3,
hsa-mir-3179-2, hsa-mir-106a, hsa-mir-765, hsa-mir-633, hsa-mir-596, hsa-mir-7-3, hsa-let-7d, hsa-mir-1302-2, hsa-mir-518a-2, hsa-mir-455, hsa-mir-648, hsa-mir-9-2, hsa-mir-501, hsa-mir-591, hsa-mir-552, hsa-mir-155, hsa-mir-612, hsa-mir-1181, hsa-mir-202, hsa-mir-506, hsa-mir-516b-1, hsa-mir-548c, hsa-mir-630, hsa-mir-452, hsa-mir-548a-1,
hsa-mir-29b-1, hsa-mir-10a, hsa-mir-190b, hsa-mir-483, hsa-mir-642b, hsa-mir-19b-2, hsa-mir-26b, hsa-mir-216b, hsa-mir-575, hsa-mir-193a, hsa-mir-518c, hsa-mir-544a, hsa-mir-129-2, hsa-mir-376b, hsa-mir-384, hsa-mir-527, hsa-mir-137, hsa-mir-1202, hsa-mir-592, hsa-mir-297, hsa-mir-548a-2, hsa-mir-494, hsa-mir-513a-2, hsa-mir-595, hsa-mir-218-2,
hsa-mir-153-1, hsa-mir-429, hsa-mir-520b, hsa-mir-106b, hsa-mir-205, hsa-mir-516b-2, hsa-mir-26a-2, hsa-mir-204, hsa-mir-376a-2, hsa-mir-346, hsa-mir-550b-2, hsa-mir-1273c, hsa-mir-330, hsa-mir-432, hsa-mir-1302-1, hsa-mir-381, hsa-let-7b, hsa-mir-599, hsa-mir-524, hsa-mir-1234, hsa-let-7a-2, hsa-mir-181d, hsa-mir-512-2, hsa-mir-126, hsa-mir-638,
hsa-mir-24-1, hsa-mir-7-1, hsa-mir-621, hsa-mir-1233-1, hsa-mir-33a, hsa-mir-1322, hsa-mir-135b, hsa-mir-26a-1, hsa-mir-942, hsa-mir-1228, hsa-mir-374a, hsa-mir-1302-4, hsa-mir-571, hsa-mir-515-1, hsa-mir-499b, hsa-mir-551a, hsa-mir-376a-1, hsa-mir-154, hsa-mir-520g, hsa-mir-122, hsa-mir-200a, hsa-mir-20a, hsa-mir-196a-1, hsa-mir-185, hsa-mir-378d-2,
hsa-mir-590, hsa-mir-10b, hsa-mir-379, hsa-mir-16-2, hsa-mir-199a-1, hsa-mir-92a-1, hsa-mir-212, hsa-mir-3186, hsa-mir-152, hsa-mir-744, hsa-mir-183, hsa-mir-9-3, hsa-mir-632, hsa-mir-491, hsa-mir-27a, hsa-mir-663b, hsa-mir-329-1, hsa-mir-30b, hsa-mir-224, hsa-mir-338, hsa-let-7i, hsa-mir-624, hsa-mir-572, hsa-mir-944, hsa-mir-324,
hsa-mir-221, hsa-mir-642a, hsa-mir-548a-3, hsa-mir-520a, hsa-mir-941-1, hsa-mir-503, hsa-mir-515-2, hsa-mir-451b, hsa-mir-1207, hsa-mir-544b, hsa-mir-561, hsa-mir-150, hsa-mir-526a-2, hsa-mir-184, hsa-mir-382, hsa-mir-449a, hsa-mir-1915, hsa-mir-539, hsa-mir-320b-2, hsa-mir-124-1, hsa-mir-99a, hsa-mir-194-2, hsa-mir-377, hsa-mir-302d, hsa-mir-675,
hsa-mir-598, hsa-mir-20b, hsa-mir-383, hsa-mir-433, hsa-mir-519a-1, hsa-mir-95, hsa-mir-21, hsa-mir-143, hsa-mir-1285-2, hsa-mir-1290, hsa-mir-448, hsa-mir-519a-2, hsa-mir-16-1, hsa-mir-301b, hsa-mir-210, hsa-mir-145, hsa-mir-198, hsa-mir-885, hsa-mir-18a, hsa-mir-134, hsa-mir-93, hsa-mir-200b, hsa-mir-371a, hsa-mir-484, hsa-mir-3130-2,
hsa-mir-1302-6, hsa-mir-1323, hsa-mir-4306, hsa-mir-181b-2, hsa-mir-1-1, hsa-mir-199b, hsa-mir-132, hsa-mir-550a-3, hsa-mir-1271, hsa-mir-181a-1, hsa-mir-362, hsa-mir-22, hsa-mir-15b, hsa-mir-378h, hsa-mir-518f, hsa-mir-584, hsa-mir-216a, hsa-let-7c, hsa-mir-514a-1, hsa-mir-518e, hsa-mir-302c, hsa-mir-135a-1, hsa-mir-517c, hsa-mir-222, hsa-mir-1249,
hsa-mir-372, hsa-mir-450b, hsa-mir-302e, hsa-mir-320e, hsa-mir-766, hsa-mir-508, hsa-mir-1302-7, hsa-mir-1296, hsa-mir-1260a, hsa-mir-519b, hsa-mir-375, hsa-let-7f-1, hsa-mir-214, hsa-mir-610, hsa-mir-208b, hsa-mir-107, hsa-mir-514a-3, hsa-mir-605, hsa-mir-1305, hsa-mir-367, hsa-mir-196b, hsa-mir-188, hsa-mir-521-1, hsa-mir-1301, hsa-mir-29a,
hsa-mir-422a, hsa-mir-574, hsa-mir-151b, hsa-mir-3148, hsa-mir-19a, hsa-mir-378c, hsa-mir-487a, hsa-mir-647, hsa-mir-302b, hsa-mir-320a, hsa-let-7e, hsa-mir-507, hsa-mir-938, hsa-mir-193b, hsa-mir-2110, hsa-mir-196a-2, hsa-mir-1469, hsa-mir-30c-2, hsa-mir-378e, hsa-mir-105-2, hsa-mir-374b, hsa-mir-215, hsa-mir-181a-2, hsa-mir-138-1, hsa-mir-320c-1,
hsa-mir-548b, hsa-mir-548d-1, hsa-mir-301a, hsa-mir-4257, hsa-mir-130b, hsa-mir-218-1, hsa-mir-206, hsa-mir-378f, hsa-mir-103a-2, hsa-mir-365b, hsa-mir-663a, hsa-mir-1827, hsa-mir-1256, hsa-mir-302f, hsa-mir-512-1, hsa-mir-1231, hsa-mir-499a, hsa-mir-449b, hsa-mir-708, hsa-mir-363, hsa-mir-550b-1, hsa-mir-125a, hsa-mir-3163, hsa-mir-194-1, hsa-mir-141,
hsa-mir-149, hsa-mir-1-2, hsa-mir-519c, hsa-mir-567, hsa-mir-629, hsa-mir-182, hsa-mir-211, hsa-mir-1227, hsa-mir-425, hsa-mir-133a-1, hsa-mir-136, hsa-mir-125b-1, hsa-mir-34a, hsa-mir-9-1, hsa-mir-520e, hsa-mir-191, hsa-mir-520c, hsa-mir-767, hsa-mir-502, hsa-mir-601, hsa-mir-299, hsa-mir-3179-3, hsa-mir-509-2, hsa-mir-874, hsa-mir-603,
hsa-mir-378i, hsa-mir-495, hsa-mir-423, hsa-mir-411, hsa-mir-640, hsa-mir-1246, hsa-mir-492, hsa-mir-1224, hsa-mir-302a, hsa-mir-873, hsa-mir-99b, hsa-mir-320d-2, hsa-mir-1299, hsa-mir-655, hsa-mir-614, hsa-mir-335, hsa-mir-424, hsa-mir-31, hsa-mir-3196, hsa-mir-300, hsa-mir-217, hsa-mir-1909, hsa-mir-140, hsa-mir-378d-1, hsa-mir-139,
hsa-mir-522, hsa-mir-3151, hsa-mir-625, hsa-mir-532, hsa-mir-147b, hsa-mir-519e, hsa-mir-320c-2, hsa-mir-181b-1, hsa-mir-487b, hsa-mir-516a-2, hsa-mir-1245a, hsa-mir-339, hsa-mir-144, hsa-mir-650, hsa-mir-1302-3, hsa-mir-449c, hsa-mir-637, hsa-mir-505, hsa-mir-548d-2, hsa-mir-98, hsa-mir-485, hsa-mir-124-2, hsa-mir-376c, hsa-mir-583, hsa-mir-488,
hsa-mir-1303, hsa-mir-15a, hsa-mir-323a, hsa-mir-298, hsa-mir-129-1, hsa-mir-518b, hsa-mir-758, hsa-mir-520f, hsa-mir-30d, hsa-mir-96, hsa-mir-323b, hsa-mir-454, hsa-mir-33b, hsa-mir-365a, hsa-mir-1471, hsa-mir-431, hsa-mir-593, hsa-mir-657, hsa-let-7f-2, hsa-mir-342, hsa-mir-101-2, hsa-mir-569, hsa-mir-130a, hsa-mir-2861, hsa-mir-30c-1,
hsa-mir-378b, hsa-mir-933, hsa-mir-30a, hsa-mir-34c, hsa-mir-192, hsa-mir-636, hsa-mir-1245b, hsa-mir-514a-2, hsa-mir-320d-1, hsa-mir-542, hsa-mir-500b, hsa-mir-1275, hsa-mir-450a-2, hsa-mir-661, hsa-mir-329-2, hsa-mir-622, hsa-mir-3130-1, hsa-mir-148b, hsa-mir-103a-1, hsa-mir-133b, hsa-mir-361, hsa-mir-564, hsa-mir-378g, hsa-mir-105-1, hsa-mir-29c,
hsa-mir-127, hsa-mir-922, hsa-mir-1179, hsa-mir-195
